# GOBP_CILIUM_MOVEMENT

Organism: Homo sapiens
Source: MSigDB 2026.2.Hs, GO biological process

cilium movement

Members (270):
FBXL13, DNAAF4, PFN4, SPEF1, CFAP46, PSMB4, NHERF1, CCR6, KIF9, DDX4, DNHD1, SPAG6, TXNDC2, ARMC2, DNAAF1, PSMB2, AKAP3, RIBC1, YIF1B, CFAP45, DRC9, ADCY3, CCDC181, RNASE10, TTC21A,
RSPH1, RSPH4A, FAM170A, NME5, LRRC46, CFAP157, CABYR, DNAH10, CFAP141, PSMB5, CFAP68, TACR2, CFAP43, TSSK4, GAPDHS, DEFB1, ZMYND12, EPPIN, BBS1, CCDC38, DNAH7, TEKT3, SPMIP10, CFAP54, QRICH2,
DNAAF19, HYDIN, DNAAF6, CFAP97D1, CFAP53, TTLL5, CFAP161, NME8, CFAP144, OFD1, TBC1D21, DNAH2, DNALI1, CFAP52, CFAP251, CCDC39, TEKT2, CATSPER2, TUBA1A, CATSPER1, ATP1A4, CFAP44, DNAH6, TPGS1, LDHC,
CFAP65, SPA17, EFHB, DNAJB13, GAS2L2, ROPN1, KLC3, TTLL3, MEIG1, DRC11, LZTFL1, MYCBPAP, IRGC, PSMA4, SLC9B1, SPMIP11, TTLL6, DNAH12, PSMB6, DZIP1, CFAP91, NSUN7, TMEM217, DNAAF11, BBOF1,
DNAH14, TPPP2, CATSPERD, SPEF2, BBS4, SPAG8, PSMA5, MKKS, TTLL8, DYNLL2, TTC29, VDAC3, DNAI4, PSMA2, ODAD2, NPHP3, TNP1, SORD, IQCF1, TLE6, SPMIP6, ING2, CFAP61, RSPH14, PSMA7,
TAC1, SPEM3, CIMIP2C, DNAH3, EFHC1, CFAP107, CATSPERH, CFAP100, SPEM1, TTC12, CIMAP1A, PSMB1, CIMIP2A, INTS13, PSMA6, CLXN, PIERCE2, DRC4, DNAH1, RFX3, PSMA8, DYNC2H1, CFAP276, ARMC12, PRDM14,
CFAP126, SMCP, CFAP206, CEP128, CCDC40, CYB5D1, NME7, TEKT4, DNAH8, RSPH9, CFAP77, CATSPERB, CEP78, CFAP298, PSMA3, HOATZ, CFAP58, SLC9B2, PIERCE1, IFT81, DNAI3, CATSPERZ, RSPH3, TACR1, DNAH5,
CFAP90, CATSPER4, TMEM232, CATSPERG, DRC5, CFAP221, TUBA3D, EFCAB9, ADAM7, PGAM4, DNAH11, TEKTL1, TAC4, ROPN1L, CCDC63, ODAD1, TSSK6, TUBB4B, PSMA1, CATSPERE, CFAP210, SAXO4, CFAP95, DRC1, CFAP70,
ODAD3, TEKT1, SPMIP9, DNAH9, DRC7, DNAAF2, GARIN2, LRRC23, ENKUR, GK2, PSMB3, DRC2, DYDC1, SPAG17, PSME4, TTLL1, CFAP20, MAFIP, DNAI1, AQP4, ADCY10, TEKT5, CATSPERQ, SLC22A16, SEPTIN4,
PACRG, SPACA9, CATSPERT, PRM3, ROPN1B, DRC10, TEX101, PSME3, ODAD4, CCDC146, CABS1, DRC8, IQUB, RSPH6A, BBS2, DNAI2, PSMB7, CEP131, TACR3, CAMSAP3, ATP2B4, RIBC2, DUSP21, PRSS55, DNAAF5,
DNAH17, EFCAB6, DRC3, AKAP4, SPMIP8, ARMC3, CFAP47, CFAP73, MNS1, CCNYL1, TEKTIP1, TAC3, CFAP69, FSIP2, SEMG1, SEPTIN12, EFHC2, CATSPER3, NEK10, SEMG2

Exact source: GO:0003341
